CD6 (Homo sapiens): relations recorded in curated interaction databases

CD6 interacts with ABT1 (BioGRID) [PMID 33961781]; AGAP1 (BioGRID) [PMID 33961781]; AGAP3 (BioGRID) [PMID 33961781]; AHDC1 (BioGRID) [PMID 33961781]; ALCAM (IntAct/DIP/BioGRID/HPRD) [PMID 7543097, 9436462, 24945728, 26146185, 33961781]; AMPD2 (BioGRID) [PMID 33961781]; APTX (BioGRID) [PMID 33961781]; ARHGEF40 (BioGRID) [PMID 33961781]; ARRB2 (BioGRID) [PMID 33961781]; ATF1 (BioGRID) [PMID 33961781]; AURKA (BioGRID) [PMID 33961781]; BBX (BioGRID) [PMID 33961781]; BMI1 (BioGRID) [PMID 33961781]; BTRC (BioGRID) [PMID 33961781]; CAMKV (BioGRID) [PMID 33961781]; CBY1 (BioGRID) [PMID 33961781]; CCDC12 (BioGRID) [PMID 33961781]; CD5 (BioGRID/HPRD) [PMID 12473675]; CDK2 (BioGRID) [PMID 33961781]; CEP78 (BioGRID) [PMID 33961781]; CIBAR1 (BioGRID) [PMID 33961781]; CRNKL1 (BioGRID) [PMID 33961781]; CSNK1E (BioGRID) [PMID 33961781]; CSNK2A1 (BioGRID) [PMID 33961781]; CSNK2A2 (BioGRID) [PMID 33961781].
CD6 interacts with CTC1 (BioGRID) [PMID 33961781]; CUL4B (IntAct/BioGRID) [PMID 21145461]; CYFIP2 (BioGRID) [PMID 33961781]; DAXX (BioGRID) [PMID 33961781]; DDX47 (BioGRID) [PMID 33961781]; DDX56 (BioGRID) [PMID 33961781]; DEPDC1 (BioGRID) [PMID 33961781]; DHRS2 (BioGRID) [PMID 33961781]; DIP2B (BioGRID) [PMID 33961781]; DUSP12 (BioGRID) [PMID 33961781]; DZIP1 (BioGRID) [PMID 33961781]; DZIP1L (BioGRID) [PMID 33961781]; E2F1 (BIND) [PMID 12808131]; ECT2 (BioGRID) [PMID 33961781]; EED (BioGRID) [PMID 33961781]; EEFSEC (BioGRID) [PMID 33961781]; EPB41L1 (BioGRID) [PMID 33961781]; EPB41L3 (BioGRID) [PMID 33961781]; EPB41L5 (BioGRID) [PMID 33961781]; ERCC3 (BioGRID) [PMID 33961781]; EXOC2 (BioGRID) [PMID 33961781]; FARP1 (BioGRID) [PMID 33961781]; FARP2 (BioGRID) [PMID 33961781]; FBXW11 (BioGRID) [PMID 33961781]; FIBP (BioGRID) [PMID 33961781].
CD6 interacts with FIGNL1 (BioGRID) [PMID 33961781]; FMR1 (BioGRID) [PMID 33961781]; FOXK1 (BioGRID) [PMID 33961781]; FOXK2 (BioGRID) [PMID 33961781]; FRMD5 (BioGRID) [PMID 33961781]; FXR1 (BioGRID) [PMID 33961781]; FXR2 (BioGRID) [PMID 33961781]; GNB1L (BioGRID) [PMID 33961781]; GRK6 (BioGRID) [PMID 33961781]; GTF2H1 (BioGRID) [PMID 33961781]; GTF2H2 (BioGRID) [PMID 33961781]; GTF2H4 (BioGRID) [PMID 33961781]; GTF3C2 (BioGRID) [PMID 33961781]; GYG1 (IntAct/BioGRID) [PMID 21988832]; HBS1L (BioGRID) [PMID 33961781]; HNRNPLL (BioGRID) [PMID 33961781]; HOMER1 (BioGRID) [PMID 33961781]; HOMER2 (BioGRID) [PMID 33961781]; HOXB9 (BioGRID) [PMID 33961781]; IP6K1 (BioGRID) [PMID 33961781]; IPPK (BioGRID) [PMID 33961781]; JPH1 (BioGRID) [PMID 33961781]; KBTBD8 (BioGRID) [PMID 33961781]; KIF18B (BioGRID) [PMID 33961781]; LANCL2 (BioGRID) [PMID 33961781].
CD6 interacts with LCP2 (IntAct) [PMID 24584089]; LENG8 (BioGRID) [PMID 33961781]; LGALS1 (IntAct) [PMID 24945728]; LGALS3 (IntAct) [PMID 24945728]; LRRC47 (BioGRID) [PMID 33961781]; MAP4K4 (BioGRID) [PMID 33961781]; MAX (BIND) [PMID 12808131]; MCRS1 (BioGRID) [PMID 33961781]; METTL8 (BioGRID) [PMID 33961781]; MRE11 (BioGRID) [PMID 33961781]; MTMR1 (BioGRID) [PMID 33961781]; MYC (BioGRID) [PMID 10899308]; MYNN (BioGRID) [PMID 33961781]; NBN (BioGRID) [PMID 33961781]; NCAPD3 (BioGRID) [PMID 33961781]; NCAPG2 (BioGRID) [PMID 33961781]; NCAPH2 (BioGRID) [PMID 33961781]; NFE2L1 (IntAct/BioGRID) [PMID 21988832]; NFKBIL1 (BioGRID) [PMID 33961781]; NOS1AP (BioGRID) [PMID 33961781]; OBSL1 (BioGRID) [PMID 33961781]; OCRL (BioGRID) [PMID 33961781]; PAXIP1 (BioGRID) [PMID 33961781]; PDCD11 (BioGRID) [PMID 33961781]; PDCD2L (BioGRID) [PMID 33961781].
CD6 interacts with PIP4K2A (BioGRID) [PMID 33961781]; PIP4K2B (BioGRID) [PMID 33961781]; PIP4K2C (BioGRID) [PMID 33961781]; PIP5K1A (BioGRID) [PMID 33961781]; PLCD3 (BioGRID) [PMID 33961781]; PLD1 (BioGRID) [PMID 33961781]; PLEKHG4 (BioGRID) [PMID 33961781]; POLD1 (BioGRID) [PMID 33961781]; POLR1A (BioGRID) [PMID 33961781]; POLR1E (BioGRID) [PMID 33961781]; POLR1G (BioGRID) [PMID 33961781]; POLRMT (BioGRID) [PMID 33961781]; PRDM10 (BioGRID) [PMID 33961781]; PSME4 (BioGRID) [PMID 33961781]; PTPN3 (BioGRID) [PMID 33961781]; PTRH1 (BioGRID) [PMID 33961781]; RAD50 (BioGRID) [PMID 33961781]; RASA2 (BioGRID) [PMID 33961781]; RBPJ (BioGRID) [PMID 33961781]; RETSAT (BioGRID) [PMID 33961781]; REXO5 (BioGRID) [PMID 33961781]; RNF138 (BioGRID) [PMID 33961781]; RPS26 (BioGRID) [PMID 33961781]; RRP1B (BioGRID) [PMID 33961781]; SBF1 (BioGRID) [PMID 33961781].
CD6 interacts with SDCBP (IntAct/HPRD) [PMID 16034076]; SGPL1 (BioGRID) [PMID 33961781]; SMAD3 (BioGRID) [PMID 33961781]; SMC2 (BioGRID) [PMID 33961781]; SMC4 (BioGRID) [PMID 33961781]; SNX18 (BioGRID) [PMID 33961781]; SNX33 (BioGRID) [PMID 33961781]; SRBD1 (BioGRID) [PMID 33961781]; STN1 (BioGRID) [PMID 33961781]; TAF1 (BIND) [PMID 12808131]; TAOK2 (BioGRID) [PMID 33961781]; TBCCD1 (BioGRID) [PMID 33961781]; TC2N (BioGRID) [PMID 33961781]; TEFM (BioGRID) [PMID 33961781]; TIFA (BioGRID) [PMID 33961781]; TRIM68 (BioGRID) [PMID 33961781]; TRMT1L (BioGRID) [PMID 33961781]; TRMT61B (BioGRID) [PMID 33961781]; TYK2 (BioGRID) [PMID 33961781]; USP12 (BioGRID) [PMID 33961781]; UTP4 (BioGRID) [PMID 33961781]; UTP6 (BioGRID) [PMID 33961781]; VANGL1 (BioGRID) [PMID 33961781]; VANGL2 (BioGRID) [PMID 33961781]; WDR43 (BioGRID) [PMID 33961781].
CD6 interacts with WDR75 (BioGRID) [PMID 33961781]; XPNPEP1 (BioGRID) [PMID 33961781]; ZAP70 (IntAct) [PMID 24584089]; ZBED4 (BioGRID) [PMID 33961781]; ZMYM1 (BioGRID) [PMID 33961781]; ZMYM6 (BioGRID) [PMID 33961781]; ZMYND8 (BioGRID) [PMID 33961781]; ZNF24 (BioGRID) [PMID 33961781]; ZNF592 (BioGRID) [PMID 33961781]; ZNF852 (BioGRID) [PMID 33961781].